Transcription factor: ARNT (aryl hydrocarbon receptor nuclear translocator)
Species: Homo sapiens
Database: ChEA3, GTEx co-expression library
Content: the 300 genes whose expression follows the factor's most closely across GTEx samples

Co-expressed genes (300):
TBC1D2B, STAG1, SEC24B, ATF7, EVC2, STK3, EIPR1, DNAJC5, DYNLL2, YWHAE, PHC3, CDIP1, NR4A2, DENND4C, VPS13B, ZNF343, GNAO1, CDK5, PPP2R2C, LMTK3, SMAD5, BEX4, PHYHIPL, CTNND2, PPP2R2B,
FAM169A, KBTBD11, TUSC2, MED13L, SPATA2, BEX2, ARF3, C18orf32, PTPRN2, RAB11FIP4, COX6A1, CCDC106, TULP3, ATXN3, WSB2, HCN2, RNF208, CALHM2, ATP6V1D, UBE2Q2P1, DSCAM, NIPBL, KIF1A, FBXO2, PIN1,
SNTG1, PLEKHB2, ADORA1, ATP6V0E2, NACC1, LANCL2, TGFBR3, SNPH, ARV1, FHIP2A, SERP2, PHF3, FDX2, ASPHD1, ARNT2, CMC2, FOXJ2, CTNNA2, SCAF8, SHPRH, LRRC4B, SMIM45, SERPING1, HSPBP1, STMN3,
NRG3, MLF2, NRSN1, SP3, ATP13A2, ANKS1B, EVI5L, RNFT2, ASTN1, OMG, DEAF1, ROGDI, ADGRB2, JAKMIP1, MORN4, TPPP, PHACTR3, C1S, BEX1, RAB39B, KCNIP1, OTUB1, SAMD12, ACOT7, CACNG7,
CEP15, TTBK1, B3GAT1, ATAT1, DLL3, SHISA7, RYK, BRSK1, STOML1, TXNL4A, CASKIN1, TMEFF1, ADGRB1, FAIM2, ELFN2, PIK3CA, FUNDC1, ATCAY, EPB41L1, FBLL1, RUNDC3A, TAF1, DCLK2, TAGLN3, SCOC,
SYT5, BAALC, MAP6, DLG2, BAIAP2-DT, FOXG1, CSPG5, ZNF428, ATP11C, COPS9, KIAA0319, GABRB3, PSME3IP1, CDK5R2, MAPK10, TPD52, MIEN1, ENOPH1, PRKACB, BEX5, APLP1, XRN1, VSTM2B, ABHD8, ITM2C,
TRIM2, LGI3, CADM2, PLPPR5, JPH3, DPF1, HSD11B1L, GRM3, STK32C, GRIK4, ASPNAT, SCD5, SH3D19, GDAP1, PCDH9, RBMS1, MDGA2, SCG3, PCYT1B, ADAP1, TRIM4, CNTLN, REEP2, GPR27, ABAT,
PDGFRB, TMA7, CHST1, GDF1, MAP3K10, NF2, LINC01122, CHRNB2, MANEAL, DLGAP3, RIMS4, BTRC, ABCA6, TMEM179, MIR9-2HG, SOX2, HSBP1, RAB6B, PRXL2B, CPNE6, MT3, AIFM3, TCEAL2, HAGHL, CNTNAP2,
KIRREL3, ATP6V1H, C1orf122, POU3F3, TMEM43, ZNF365, RELA, NGRN, CSMD1, RIMKLA, SLC6A1, MLST8, TSPAN7, NSF, LIN28B-AS1, PIANP, APC2, C12orf76, LHFPL3, SLC25A23, UROS, GRIA3, OCIAD1, PODXL2, ZNF791,
BRINP1, SYT11, RNF217, ZNF136, FSD1, NYAP1, DLGAP2, ZDHHC22, LAGE3, SNTB2, CSMD3, FAM171B, CIT, SNU13, DDA1, CELF5, BRINP3, C2orf80, TCEAL5, SCAF11, MAP1A, SMAD4, CTDSPL2, NALF1, MAP7D2,
DLG4, CEND1, NECAB2, KCNQ3, NOL4, ABR, CDK5R1, DNAJC6, LRRTM2, RASL10A, UCHL1, RNF187, LSAMP, GRIA2, TMEM109, SCAMP5, GPR45, LGI1, POLR3H, DENND6A, CDH8, FAM171A1, FXYD7, DPP10, CBLB,
ERI3, NIM1K, TMEM132A, CALM2, SNX32, ASIC1, NUP160, DCX, FAM107A, BCAN, LAMC1-AS1, HBP1, MIR9-1HG, CELF4, HAR1B, WASHC4, TSR2, SEPTIN3, DTWD1, GABRA2, HDHD2, ATP6V1F, RAB40B, TTYH1, NPAS3
